ZNF830 human tf ARCHS4 coexpression
Homo sapiens, Enrichr library ARCHS4 TFs Coexp

Set type: genes whose expression correlates most with the named gene across public RNA-seq samples
Resource: http://amp.pharm.mssm.edu/archs4

Genes (299):
RP13-130D24.1, NIFK, GPATCH4, RP11-402P6.15, PRPF40A, RBM4, UPF3A, CCL4L2, PRAMEF15, ZNF490, RP11-705C15.2, FTLP3, MKRN4P, TRIM61, ZNF114, MED10, UBE2V2, SIAH1, RFPL4B, PTRH2, ABT1, RAE1, CCNE1, GTF2A2, TRIM53AP,
TRAJ42, RPL26L1, PA2G4P2, GINS3, DGUOK, PRPF38A, CDC37L1, MFAP1, PRAMEF9, DPPA3P2, PDCL, MAJIN, ZNF765, MBD3L3, EXOSC8, RP11-788M5.3, HDIP1, HFM1, NDUFC2-KCTD14, ZNF597, IGLV8-61, COA1, LEUTX, RP11-320L11.2, ARGFX,
POM121L4P, DDX31, CTD-2248H3.1, CHRNB3, CHMP2B, RPL5P29, LTB, ZNF280A, YRDC, MBD3L2, NGDN, C14orf119, AURKC, GIP, ENAH, DUXAP7, TRAV5, PRAMEF4, DYDC1, PRAMEF19, CHMP2A, SRSF7, TRAV29DV5, PRAMEF11, RPL23AP18,
HNRNPCL1, SLC25A32, SEC23IP, SPMIP9, TEX19, CTSW, HNRNPCL3, APOBEC3C, PUS3, TRBV21-1, TERF1P1, RP11-554D14.4, KLF17, AC090498.1, PRAMEF20, CCNC, RRP8, RNF216P1, CTB-25J19.1, OR4F13P, BTN1A1, RPL7AP3, POLR2F, ZNF679, LINC00933,
SDHAF2, UHRF2, TIMM23, SLC29A4, ELP5, ZNF735, HNRNPCL2, RP11-1137G4.4, SNRPA1, ZSCAN4, ZC3H10, EIF1AD, NANOGNB, PDCL3, RP11-20I20.1, SMIM7, AC016739.2, SNAI1P1, COMMD2, RPL5P9, MRPL36, PRAMEF5, CTC-479C5.12, MRPS17, GPALPP1,
KHDC1, TRIAP1, MFSD12, MFSD8, ZNF669, LRRC28, ZSCAN5B, C1DP2, ARL4D, RP11-382D8.5, HNRNPCL4, ZNF124, RP11-745A24.2, CHORDC1, UMAD1, KHDC1L, BLM, MAP9, EXOSC7, ATG10, DNAJC15, DUXA, POLR3K, TBPL1, IL12RB1,
RP11-299L17.1, MUTYH, ATP1B3P1, RPL36AL, YOD1, SLC52A1, EEF1AKMT1, RPL5P24, DNTTIP2, DNAJC2, SELENOK, TGS1, RP11-88I21.1, ZNF723, PRAMENP, PET100, SNRPD3, KHDC1P1, DPPA3, THUMPD2, CRACR2A, RSBN1L, SOX15, PDRG1, IGFLR1,
CDK7, PPP1R7, LIAS, KHDC3L, ZNF90, FOXR1, RP11-179H18.5, TMEM208, PRAMEF18, DCP1A, LIG3, SSTR1, MRTO4, OXT, RP11-333A23.2, AC107983.4, PRAMEF17, MRPL18, TRAJ28, RP5-1073F15.1, TPRX2, AL928654.7, TRIM60, TIMM17A, ZNF721,
RP11-475C16.1, CST7, R3HDM2P2, TRIM75, PRAMEF22, PRAMEF26, C9orf78, RBM8A, ILDR1, HSPE1P10, PKD1L3, SERTAD1, RP11-432M8.17, RP3-391O22.1, PRICKLE4, FASLG, RPL19P21, ARPC5L, AC018738.2, SMARCE1P3, BRIX1, PRAMEF8, PRAMEF12, SMC3, SCNM1,
FAM151A, PRAMEF27, RPL22L1, BRDT, ISY1, TRBJ2-6, RP11-1035H13.3, TAS1R1, CTD-2287O16.1, MFSD2A, RPS28, GTF3C6, RNF113A, CTD-2576F9.1, ZNF286A, ZNF557, RPL36A-HNRNPH2, RP11-366I13.3, RPL23A, YY1, THNSL1, NAA11, NOL9, BECN2, FBXW11P1,
DUXB, NUDCD2, TXLNG, RP11-154D6.2, DUSP12, SAP18, CDC26, RFX2, TOPORS, TPRX1, RPL17-C18orf32, RP11-234N17.1, RPL5P10, BIK, SF3B6, MATK, RP11-341D18.2, SETP9, ICA1L, BOLA2, GAR1, SEPTIN7P7, DPRX, RP11-257K9.8, RP11-1217F2.22,
PRPF39, PIGBOS1, PRAMEF6, PRAMEF14, RPS12P5, AK6, FANCD2, PRAMEF25, C12orf43, SLC6A5, NIF3L1, ZIM3, FBXO33, TRMT112, CCL3L1, TTC1, RP11-326E7.1, PHAX, RP11-159H3.1, EOLA2, NBPF17P, LSM8, RP11-314A20.1, NRBF2
